Organism: Homo sapiens
Source: Harmonizome dataset GO Biological Process Annotations 2025
Set type: biological process
Association: gene-biological process associations from curated gene annotations
Measurement: association by literature curation

Genes (36):
AGER AZGP1 CD1B CD1C CD1D CD1E CEACAM1 CYRIB FADD HFE HLA-A HLA-B HLA-C HLA-DRA HLA-DRB1 HLA-E HLA-F HLA-G IL12A IL12B IL12RB1 IL23A IL23R KLRC1 KLRD1
LILRB1 PTPRC RAET1E RAET1G RAET1L RIPK3 STX7 ULBP1 ULBP2 ULBP3 XCL1

Gene set: regulation of T cell mediated cytotoxicity
Any process that modulates the frequency, rate, or extent of T cell mediated cytotoxicity. (Gene Ontology, GO_0001914)
Link: http://amigo.geneontology.org/amigo/term/GO:0001914
